microRNA set: TMEM182
Species: Homo sapiens
Database: miEAA, NPInter mature

microRNAs (16):
hsa-miR-1184 hsa-miR-1912-3p hsa-miR-197-3p hsa-miR-205-3p hsa-miR-2115-3p hsa-miR-218-1-3p hsa-miR-296-3p hsa-miR-3116 hsa-miR-3157-5p hsa-miR-335-3p hsa-miR-377-3p hsa-miR-383-5p hsa-miR-410-3p hsa-miR-4252 hsa-miR-636 hsa-miR-711
